Organism: Homo sapiens
Source: ChEA3 tissue library, fibroblast
Content: genes co-expressed with the factor in samples of this tissue

Co-expressed genes (300):
SMAD2, HAPSTR1, TOR1AIP2, SMG1P1, NOPCHAP1, NEDD4, DST, SAR1B, PHC3, MIPOL1, BLOC1S6, TIGD1, ORC4, SRSF3, CSNK1A1, PPIP5K2, FRK, KPNA5, OPHN1, EYS, SFT2D2, ZFX, LIN7C, VCPIP1, CENPC,
NAV3, LCOR, CFAP69, PCDHA4, RAB21, VMP1, TMEM45A, GPATCH2L, FTO, MORC4, VMA21, FSIP2, MYLK3, ZNF543, RP11-307A17.2, RP11-153M7.3, MDM2, HELB, TMEM182, RGPD5, TMEM212, INTU, KIAA1328, WHAMMP3, BAZ2B,
RC3H1, RPAP2, EIF4E, PTBP2, TMEM33, SERPINA10, ATP10B, FRYL, CYSLTR1, AGO3, PPP6R3, TBC1D8B, FAM241A, WDPCP, RRN3P1, ETF1P2, ODF2L, ZBTB37, GLIPR1L2, FAM228B, ADAMTSL3, AP002962.1, TBC1D32, BRWD1, MKLN1,
KCNB1, ACOT11, ASB3, ZNF562, TPH2, RO60, ASTN2, KLRD1, SLC60A2, RBM39, ZNF844, LDHAL6CP, LRIG2, ARF6, CHD9, IKZF3, CCDC125, ATP9B, ZNF460, SULT1B1, FNIP1, MBD5, ATM, CAPZA1, DNTTIP2,
BCLAF1, MIER1, PTEN, SMU1, CFAP54, TRAPPC2, HELZ, MOB1A, DOCK5, CLN5, THUMPD1, HTN1, TBL1XR1, TRA2B, FOXN2, ADAM32, HERC2P9, ZNF280D, REL, CCDC144BP, RIF1, FAM221A, RICTOR, CFAP97D1, PRRG4,
HERC2P5, UBE4A, KYNU, SBNO1, ZNF121, POMK, PAFAH1B2, CCDC144A, HERC2P8, RP5-1000K24.2, DCAF16, RLIM, ARHGAP15, KIAA1586, MGA, ZKSCAN3, PDXDC2P, ATRX, CCDC122, EPB41L4A, NOL9, PUS7L, ZSCAN30, SLFN12L, ALG10B,
RBMS3, YAF2, MRPL42, TMEM209, ZNF675, PDE6A, RSRC2, PARP15, FAM204A, ARK2N, SAR1A, N4BP2L2, RBM7, IRGQ, FRRS1L, SLF2, ZC3H6, TRAPPC3L, PPP1R12A, TAOK1, BIRC6, CLK1, CYP46A1, CEACAM22P, PPP1CB,
TSPYL1, STRN3, RP11-484L7.2, L2HGDH, AP000769.1, C6orf62, SMG1, XRCC2, ZNF264, C4BPB, ANKRD36BP2, CYB5R4, ZNF587, AFG2A, SRSF6, ADGRG2, AKAP9, SRGAP3, SMG1P3, TYW5, SPATA6L, CAMK2D, RBM15, PACRGL, KMT2C,
APPBP2, MED13, ZNF207, GOSR1, RPS6KA5, FAM227A, YOD1, HNRNPH1, AC156455.2, ZNF471, HERC4, B4GALNT2, CPLANE1, CHORDC1, ZNG1A, PRR19, CACUL1, RALGAPA1, ALG11, ZC3H11D, RP11-437B10.1, DDAH1, SUGT1, RP11-611O2.3, CENPL,
BNIP2, UBR1, ZNF518B, KRR1, TSC22D2, ZNF793, ZCCHC8, PGM5P2, ACSM2A, USP37, ABRAXAS1, ZNF639, ANKRD12, TMEM192, ERVW-1, LRRC57, MDM4, RP11-9J18.1, CLEC7A, C17orf75, MDS2, DNAJB14, UNC80, ZNF141, ZNF665,
POTEC, GYG2P1, PHACTR2, KANSL1L, GADL1, GGT6, TULP4, C2orf81, DIS3, AL023806.1, SAMD8, TRIP11, ZNF814, ANKRD36, PCDHGA8, CHP2, PRELID3B, ZNF557, TMEM170A, METTL2B, UBR2, ZNF681, MPV17L, ZNF789, ZNF776,
RP11-646I6.3, CFLAR, WHAMMP2, CEP350, ZNF169, C15orf40, ZNF486, AEBP2, ITCH, SNTB2, DGKB, ZNF124, DDHD1, SCAND2P, SRSF10, TRIM52, CDC42BPA, SEC22B, COL28A1, NUP155, ZNF519, HYCC2, LSM12, ZNF841, TLK1

Transcription factor: ZNF451 (zinc finger protein 451)
